Organism: Homo sapiens
Source: Harmonizome dataset GeneRIF Biological Term Annotations
Set type: biological term
Association: gene-biological term associations from literature-supported statements describing functions of genes
Measurement: association by literature curation

Genes (1320):
RIT2, HOXD9, POLI, CDKN2A, FOXC2, MEG8, MEG3, MGR1, GRIK2, GIPC3, HTR1D, CENPU, CFTR, F3, FOXA1, DNMBP, CCNA2, POU4F3, CDC25C, MED23, TACC3, LPCAT4, MSH2, AFF3, CDC14B,
PITX2, PI4KA, ERVW-1, FRA6E, PLA2G6, NENF, PDLIM1, ADAM33, DDX6, PITX3, SPCS1, PEE1, YAP1, CHRNA4, GNAQ, TGFB3, CCL2, TMEM67, EGR1, HIC1, GJA3, PRDM12, LMNA, HSPB1, WFS1,
NIT1, BRAF, CBFA2T3, UGT1A, RNASEL, PDGFRB, SLC2A10, DLGAP5, RAD51, CHRM1, STK38, FGF14, SPD3, CTNNB1, PINX1, EIF3H, MSRA, YWHAE, NEWENTRY, GH1, HASPIN, AKR7A2, OPA1, HTRA1, LOXL1,
CREBBP, TEX14, ENSA, MED25, LINC00575, TEX12, APC, PAFAH1B1, TP53BP1, ASRGL1, FUS, DTNBP1, DGCR8, ABCG2, PHEX, NOTCH3, HLA-DRB1, IKZF1, NQO1, CCL4L1, NPLOC4, SCHIP1, HNRNPU, CYFIP1, APBA2,
ZIC3, CCNC, IGHG1, COL27A1, ZFHX3, CBX5, CUTA, IL2RA, RBM10, FH, MIP, SLC18A1, APOE, TCF7L2, CRIPTO, LIMK2, FGF4, PLA2R1, SIRT7, XIST, ZEB1, EMD, GPR174, MEF2A, COL6A1,
UBE2Z, SKAP1, TRIM35, CENPA, ALAS2, OTSC7, RRM2, ERH, PAX6, TULP1, TP73, PPP2R2A, TWIST1, TNFSF13B, PTPRD, FCRL4, IER3IP1, BRCA3, PROSER1, TNXB, CENPV, MIR29B1, SGMS1, EPHA7, GPATCH8,
JCAD, CTSC, GRM2, IPPK, MMP1, FGFR3, CCDC88B, CLPTM1L, TBX5, PPP1R10, MIF, RANBP2, SOX7, GIGYF2, BCHE, CLTC, SCGB1A1, NKRF, NLGN4Y, IDDM9, ARHGAP29, STAG3, CYGB, MESD, GBA1,
SETMAR, PLAGL1, CDH11, NUP107, OBSL1, DAZ1, XPC, IL18, DPP10, CHMP1A, S100B, SNX9, CECR7, OPN3, PTPRC, BUB3, HOXA@, PROZ, APOH, RAD21, ITPA, SLC1A1, GSTT1, LRRK2, PPM1L,
USH1K, TGFBI, CUL1, RAB39B, DDX3Y, CDKN1C, POT1, KRT85, TINF2, ADAM28, SPG19, ANIB1, BLMH, GABRA2, MSMB, IGFBP3, FASLG, DPYD, BIRC3, PIK3CA, APOB, MTHFD1, ACD, ATF3, SLC25A1,
ROBO2, DLL1, WRN, DYRK1A, TEKT1, SATB2, NEIL1, NCAPG2, GLIPR1, F8, ATD, IGF2, BRCA2, PAPSS1, RRS1, HLA-DQA1, PROC, RUNX1, PDLIM4, ATXN2, RAD9A, DDIT3, CACNA1A, LTA, TFR2,
ARMS2, AR, DNMT3B, TSLP, GREM1, CD40LG, RUNX2, BRCATA, IFIH1, H2AX, G6PD, MFSD8, EBPL, TNFAIP6, PCSK9, KCNQ1OT1, MAD1L1, GAD2, DMRT1, IDE, CLU, KIT, SPESP1, LCN1, MCM3,
PRSS22, NUDT11, OTX1, GRIN2A, MYO18B, HM13, MIR146A, SMOC1, HSDL1, ZC3H14, TOPORS, ECA1, CNR1, PDGFB, TRIM3, ABCD1, KMT2E, PIP, SP3, SLC19A2, NUF2, FBXW12, DFNA18, SLC4A11, KLF6,
ELP1, OLFM4, ACSL6, ERF, SNORD115-1, IGH, ABCB6, PTPN22, CCL3L1, PGAP3, HNF1A, BFSP1, TENT5A, UCP3, SENP1, RAD52, PPT2, MPPE1, MLLT6, MTHFR, IL15, MIR497, SMARCA4, IFNL2, EMP2,
SENP2, MUC1, MECOM, LMO2, FAM174C, LCA5, FANCI, GNAL, STK3, MATR3, HPRT1, C1orf116, SPINT3, AJUBA, NOS2, GNB4, GHS, L3MBTL4, RFX4, SOD3, HTT, RMST, SQSTM1, AFDN, CNOT3,
MVP, SUSD2, ABCC8, RPE65, DIDO1, FTCDNL1, RNASEH2C, SHANK3, SSC4D, NSD1, AMH, CHRNA3, ADTRP, SACS, BMP2, ZNF382, AMER1, SEMA3B, TAPVR1, BOD1, LRP2, DAPK1, PCDH19, FGF3, SIRT2,
ETS1, LEP, KIF2B, FAT1, GGCT, GHRL, FBN1, LOXL2, NBN, ITLN1, HAPLN2, BRCA1, ACVR1, LRRTM1, C4B, EPAS1, ORMDL3, SLC5A1, DUSP6, TPX2, XRCC5, PLCB1, FBN3, SHH, MET,
HSPA1B, FHL1, ZFYVE26, ASH2L, GC, F10, EDNRA, SH3TC2, SPINK9, ADRM1, ADAMDEC1, FLVCR2, GSTM1, CHRAC1, SOX5, ALPL, AKT3, EPM2A, SLC33A1, SEMA4F, TP53, MAGI2, HSFY1, PKNOX2, RYR1,
NIPA1, NTM, SMAD4, SACK1D, TERF1, MCM10, ALOXE3, DDX11, ORC6, BLM, DEL22Q11.2, ALDH1L2, RNASEH2B, MERTK, STYK1, CHDS3, ATM, GBE1, NR3C2, CRBN, TRAF1, BAD, MCTS1, ADAP1, PTTG1,
SEPTIN9, BTNL2, FOXF1, SEPTIN2, TBK1, SOX2, L1CAM, IL1B, PSRC1, LIMK1, HAX1, AMELY, CRB2, SHOX, SET, CSE1L, TBX3, DSN1, ETV6, GTF2H4, MBL2, AZF1, MIS12, FASA, MAPK8IP2,
CSF2, C8orf17, SELENOWP1, DTX3L, SLC35H1, IFNG, IAPP, WDR11, SCN1A, RHOBTB2, CCDC88A, EHMT2, BCL11A, TRPC6, TDP2, ANPEP, MMAA, TCAP, DCANP1, TAF5L, CLDN9, STS, DUP2Q31.1, HTRA3, CENPW,
IRAK1, CFI, ERBB2, GRM7, REST, MALT1, DUOX2, DDX3X, ELK1, MICB, TTN, SGO1, AURKA, EGFR, FKRP, POLH, NTRK3, KIF18A, GNPAT, NPDC1, NRG1, PKD1, NAT2, ALOX15, DMD,
SIRT3, DYNC1H1, CHAMP1, FBXO16, RBM39, RET, RAE1, NME1, GJB2, ALOX12B, BACH1, GPBAR1, MRPL46, CLDN22, INO80, FSHMD1A, PFKM, MCDR3, SLEH1, CHRNA9, EYA1, SUPT16H, MARK1, BUB1, TCIRG1,
ADGRL4, CLDN3, PKM, ETNK1, MYO1A, PRDM1, PRLR, AQP4, MGMT, SMC6, MAD2L1, ARHGAP10, BDNF, ANXA7, POLR2J, DLX3, DKK4, CD46, WT1-AS, MTRR, MEPE, SSX1, NUP98, CLDN8, RB1,
AGPAT2, SFRP1, ANOS1, ACAD10, PJVK, ESCO2, DGKI, ABO, TECR, CYP2C19, BAALC, DENND1B, TIMP1, PLK1, CEBPE, NUDC, GSDMB, HFE, UCP2, MYOZ1, CASC15, ABCB1, UFD1, IRF6, IDDM8,
EML3, INS, HOXD10, TNFRSF1A, KIF4A, DCC, DIXDC1, MBOAT7, JAZF1, MYDGF, EOMES, CENPK, SLC67A1-AS, PODXL, MAOA, DFNB45, LRTOMT, CLDN1, GCDH, KNSTRN, SPICE1, PDIA3, KDM3B, CNBP, BPIFB6,
GRN, PIF1, PPP3R2, BRD4, BSCL2, MPL, GJA5, HDAC11, CCNE1, ABCA13, TPO, TBC1D3F, PDE4D, NF2, ADAP2, PKP2, CDKN2C, SMAD2, ARHGAP44, PLD3, USF1, TOP3A, NPM1, DFNB40, PCOLCE2,
MGAM, NUP214, SPG34, GABRR2, POLR2MP1, APOC1, SCN9A, ABL1, PIGR, CHEK1, PAFAH1B2, TERF2IP, GNL3, FANCE, IGHG3, CENPH, MLANA, CTCF, PARP9, IGHMBP2, JARID2, ABCA2, NEK2, CENPS, SRY,
MYH2, KCNRG, TTLL12, DFNB33, CHRNB4, ITGB6, ATP7B, MMP14, TCOF1, IL23R, CASC2, CDKAL1, GIMAP1, GANC, ITLN2, PROM1, SRGAP2, CLCNKB, MYC, CHEK2, ALK, RAB11FIP1, ALMS1, GSDMA, IGF1,
PPP1R1B, COL22A1, TBC1D3, LRP5, RGS17, CHRM2, TERF2, ESR1, PLA2G2D, FOXG1, HLA-DQB1, MSN, TNXA, SMC5, ABCC6, ABCG4, MEFV, ATOH8, TLR8, EYS, TSC2, CTNND2, MDM2, NUCLEOLIN, ANO8,
HNF4A, MIR224, TFEB, MIEN1, PRPF31, OVOL2, DAZ4, OFD1, APOA1, LRIF1, ANXA1, APP, SKP1, DUSP23, NPPA, GJA1, ABCA12, CYP21A1P, FOXP2, NDE1, CSH1, SLC16A2, PINK1, DEK, RCC1,
KIF14, SPTAN1, JAK2, MEF2C, MYCL, GMNN, CCND1, TLK1, MAS1, IL4I1, POU5F1, TSPY1, AURKC, SAX1, PCBP3, CHD1L, CD44, FBLN1, PBRM1, HEPH, CARD14, CDK5RAP2, CRP, MRM3, PLCD1,
UBE3A, UBD, AAA1, IL4R, MEN1, TPRN, ATRX, LPL, RUNDC3B, CYP11B2, TTK, FOXP3, SLC4A1, NSMCE3, CUX1, PPP6C, TRIM36, SPATA4, GPAT3, C9orf72, RNF139, AKT1, CTLA4, IDH1, PSEN2,
MTA1, HMBS, INHA, ARHGDIA, NCAPH2, WNT2, NDC80, AURKB, EGLN1, LIPC, CHTF18, BCL2, CUL7, CAPN2, ALX3, ABAT, ACTR8, OTOS, VCP, HBS1L, ACVR1C, CHD7, F5, PGAM4, HACE1,
CPA6, ANO1, GRB2, ZEB2, TGFB1, SLC10A7, ARHGEF26, IL10, BRI3BP, CENPE, PLEKHG4, IMPDH1, TNF, PHF13, FANCD2, CENPF, SLC12A5, SRSF1, IL12RB1, DYT17, SRSF2, HBG1, KCNH2, SLC31A1, MACROH2A1,
MIR195, CHST14, B4GALT6, RASL10A, C1GALT1, HGF, ACVR2A, TPH1, PRKN, PRG4, FGFR1, NKX3-1, ARL8A, DFNA57, CCL3, MUC17, MECP2, SLC4A10, MCM8, SLC9B1, IDDM17, DEFB4A, CCNB1, SGCE, BACE2,
HIF1A, ASL, NDRG2, CABIN1, CKAP5, TGFBR1, FDFT1, ESPL1, CGGBP1, SLA2, RETN, CDC42, AAVS1, KIAA0319, CREB3L2, SMOC2, CASP9, KCND3, DROSHA, STMN1, PIKFYVE, BCR, SERPINE2, DFNA53, LPP,
MTIF2, HBP1, SPI1, ZC3HAV1L, IFNL3, NUP160, PPP1R14A, CNTLN, NOD2, NME2, UBQLN1, HLA-A, RAD54L, TMEM240, TANC2, RCAN1, CD34, CTRCT37, SYNM, SCAPER, TLR4, C1GALT1C1, PURG, MBD5, P2RX2,
DEL10Q26, DCHS1, CDC73, YTHDF2, PMM2, UPP2, FYCO1, NLRP1, MC4R, ESCO1, CRIPTO3, CSNK1G1, CDH13, HR, BCL2L1, FGFR2, TOMM70, ARMCX1, ZNF333, ERG28, DYT21, HOXD13, MIR145, TLX1, FIG4,
CENPT, COMT, CDCA4, COL1A1, CCNB3, ATAD5, CDKN2B, INSR, DDX56, DOCK8, PLAU, AHI1, SNORD116-19, MIPOL1, USP9Y, HMGA2, SHBG, PIM1, NIPAL4, ERG, GPR61, MYB, KNL1, FRY, CYP19A1,
CAT, CENPI, ST13P4, UNC79, EIF4E, RELN, CADM1, FOXP1, CCDC50, RAN, KMT2A, RCBTB1, SUGCT, PIAS4, HSPB8, FCRL5, CHRNA7, TMPRSS2, TCF19, LRRC32, NLRP3, APMAP, CREB1, GNB3, CEBPB,
CDKN2A-AS1, HIRA, SKOR1, REL, BRD2, HHEX, PCNA, TRAF6, MCTS2, H3C2, IHH, AVP, SCA20, DUSP13B, THAP1, SUZ12, PIGA, HTR7, HYDIN, POLB, WDR72, RAB7A, CTNNA3, SPART, DUP22Q11.2,
CYP21A2, JBS, MAP2K4, GLIS2, MIR15A, BP33, BMX, PRPS1, LAMTOR5, COMMD5, KCNQ5, ZMYND10, SATB1, ELL, TYK2, LIMD1, DAXX, UBE4A, SDR16C5, MYCN, SULT1A3, ING3, PRKCI, MDGA1, CHRNA5,
SMARCB1, DAD1P1, PCNT, WASL, DUOX1, LPA, BCOR, EQTN, KAT2B, HDAC9, CLCN2, CREB3L4, HBA2, PRSS35, RGS18, APOL1, HOXA13, CUBN, WASF3, B2M, CDK1, DLK1, VPS13B, CLDN17, TUBGCP5,
NUDT10, SMCHD1, IFNE, ZFYVE19, SPIN1, IRF8, PRKDC, RFC1, MCPH1, LIG4, DFNB55, DAZ3, ADRB2, ITM2B, STARD3, ANKRD1, RPA4, ZNF84, ERCC2, SNCA, FRAS1, ASAP1, LRIG2, FMR1, IGLC1,
XRCC3, IL1A, RASSF1, PMP22, TAF7L, PRKCB, CR1, HBB, MIR151A, IL6, KCNN3, PRKG2, TFAP2D, QPCT, HOPX, RAD50, CHFR, OTSC3, MST1, KIFC1, CHODL, CDKN2B-AS1, DMRT3, LIPH, MLLT3,
FMN2, RAB3C, ADIPOQ, KIF2A, PTGER2, MCL1, TFG, MIEF2, IFNL1, KIF22, HMGB3, SYT1, INCENP, SYT14P1, TUSC1, ARHGEF12, BLTP2, CAMK1G, CREM, PNMT, KCNJ10, TOP2A, TP53INP1, ASPM, SDHD,
CLIP1, CELSR2, SALL4, H19, DAB2IP, ARNT, NDNF, ST7, UMODL1, CACNG3, ZNF274, CDY2A, MMS19, RTL1, SMARCA2, RHOV, PTEN, STK11, TERT, SOD1, AAAS, KRAS, NAT10, IL1RN, SULT1E1,
TCF4, VEGFA, B3GAT2, PTGIS, HNF1B, CHRFAM7A, MTOR, GRIN2B, VAX2, ATRN, RAB24, ADORA2A, SULT1B1, PIK3CB, C5AR1, SORT1, AGER, TNFRSF1B, SUN1, AASTH42, COL6A4P2, BEX1, ANXA11, HSPA1A, DUSP19,
ALS2, ICAM1, UMOD, ATP1A2, AIRE, EIF3E, NLRC3, GNAS, KIF11, TMSB15A, VWF, CLDN4, LRG1, RHBDD3, CYP2B6, MPO, BMP1, HDAC6, FBXW4, DEL9P, BIRC5, GNA11, ERCC6L, SSX2, NTNG1,
MAPRE1, DCLRE1A, ABCA4, CDC14A, HLX, NEBL, PCDH11Y, ZDHHC8, TRPM3, NKAIN2, IL13, SMAD3, BAG6, DISC1, KIF2C, COL2A1, ARL8B, TMSB15B, AICDA, ZNF296, GRB7, PAX3, BPIFB2, CNGB3, MTUS1,
LRPPRC, NIPA2, MAPT, AMIGO2, EGLN2, NCR2, SYCE2, DES, TBL1Y, ARL11, NOTCH1, BANF1, LCE6A, SPINK7, ACTN4, SNTB1, MTO1, RAD51C, NFIA, MLH1, BCAN, CLDN24, BRWD1, MEX3C, TBX1,
RHBDF2, UCK2, PLCG1, DUSP8, ISM2, LPAR6, OLFM3, MCM2, MIR16-1, XPO1, F7, SLC25A2, CDK6, CLDN6, E2F6, LTBP2, FOXC1, DFFA, PHF11, MTUS2, NOS1AP, DDC, CSMD3, KIAA0319L, ELN,
CAPN1, FOXM1, BUB1B, PTPN11, XRCC1, SUV39H1, NCAPD3, HIP1R, SLC19A1, MIR217, GSK3B, PPP1R13L, IL6R, ELAVL4, ADAMTS13, FHIT, PRF1, ATP2B4, EIF1AY, RPL35A

Gene list: chromosome
A structure composed of a very long molecule of DNA and associated proteins (e.g. histones) that carries hereditary information. (Gene Ontology, GO_0005694)
